GO0048853 forebrain morphogenesis
Homo sapiens, miEAA, miRWalk GO mature

microRNAs (46):
hsa-miR-494-3p, hsa-mir-106b, hsa-miR-93-5p, hsa-miR-197-3p, hsa-miR-19a-3p, hsa-miR-181b-5p, hsa-miR-26a-5p, hsa-miR-193b-3p, hsa-miR-18a-5p, hsa-miR-519c-3p, hsa-miR-23b-3p, hsa-miR-29b-3p, hsa-miR-222-3p, hsa-miR-217-5p, hsa-miR-215-5p, hsa-miR-338-3p, hsa-miR-214-3p, hsa-miR-130b-3p, hsa-miR-331-3p, hsa-miR-23a-3p, hsa-let-7e-5p, hsa-miR-335-5p, hsa-miR-221-3p, hsa-miR-103a-3p, hsa-miR-10b-5p,
hsa-miR-370-3p, hsa-mir-106a, hsa-miR-125b-5p, hsa-miR-324-5p, hsa-miR-106b-5p, hsa-miR-21-5p, hsa-miR-20a-3p, hsa-miR-141-3p, hsa-miR-192-5p, hsa-miR-519d-3p, hsa-miR-144-3p, hsa-miR-19b-3p, hsa-miR-326, hsa-miR-29a-3p, hsa-miR-107, hsa-miR-22-3p, hsa-miR-421, hsa-miR-17-5p, hsa-miR-216a-5p, hsa-miR-20a-5p, hsa-miR-519a-3p
